Organism: Homo sapiens
Source: ChEA3 tissue library, fibroblast
Content: genes co-expressed with the factor in samples of this tissue

Co-expressed genes (300):
GGT6, CTTN, LILRA2, NLRP12, ZDHHC8BP, CIROZ, PPP1CB, SFTPB, RP11-9D8.1, RAP2B, CSNK1A1, NR1I3, CHP1, RP11-288E14.2, EEF1A1P2, CAPZA1, OTUD6A, RP11-362F19.2, DPYSL2, EEF1GP1, FNIP1, RP11-809N15.3, TBL1XR1, CFAP97D1, TRA2A,
BICC1, PTPN7, RPS16P9, SAR1A, MDS2, RP11-64K7.1, NOS2P3, RP11-74M13.4, ATP6V0D2, MZB1, PDE6A, DMBT1L1, FUT6, LSM12, TOB1, TASL, RP11-234B24.6, PRSS40A, PCDHA9, C6orf62, SEC22B, EIF2S3, CFAP107, FKBP1C, RP5-1000K24.2,
EEF1A1P25, HYAL4, RSPH10B, RP11-111F16.2, CYP2B7P, FAM153B, PIP4K2A, RSPH10B2, LILRB5, LILRA6, IYD, WBP2NL, RP11-85G20.2, CEACAM22P, ANXA2P1, SPCS2P4, PLEKHD1, PINLYP, MAST1, AGXT, TCF23, AC079834.1, MKRN9P, PSME2P2, RP11-466F5.6,
RP11-407P2.1, MEFV, TMEM105, DNAAF1, AC156455.2, TRPV3, SLC47A2, RNF223, SDR42E1, WNT9B, EEF1A1P36, SERPINA10, PRXL2C, HSP90AA6P, CLEC4C, TAPBP, FTLP2, NBPF17P, SLC25A5P1, C2orf81, DGKB, ARID5B, VWA5B1, PLA2G4E, ANKLE1,
DNAJC3, CD300LG, CLNK, CTD-2547L16.3, LILRB1, AP002962.1, IARS2P1, CACUL1, CR1, TMC7, SLC30A2, IKZF3, ARL11, UNGP1, KCNC2, GAPDHP74, PSPN, TSPYL1, CCDC158, PCDHGA8, SEC14L4, AC006386.1, AC012005.1, CYP1A2, HAMP,
MARCKS, IFITM2, PLA2G2D, URGCP-MRPS24, NCMAP, PRR19, YWHAQP5, CDH17, TRIM58, CLEC7A, RPL21P127, CTC-281F24.3, CDC20B, FAM9B, GYG2P1, SLC26A8, ATP1A4, ESR2, EEF1A1P8, ERO1A, STRC, ANKRD45, TLK1, CAGE1, APOC1P1,
RASSF6, SIDT1, GLRXP3, EIF3EP2, CCL22, DOCK8-AS1, RAET1K, CTB-134H23.3, BOLL, RWDD2B, NLRP8, SPATA6L, FTLP5, DNAJC22, STRN3, PSG10P, TNFSF14, FCRL2, RP11-307A17.2, AC018738.2, IAH1, CFAP221, CARD14, TOR1AIP2, RP11-583F2.1,
SRSF6, AARD, RPL36AP15, ARHGAP15, RPL3P12, ARHGAP42P5, PRRG4, RPL3P5, LY9, AC007325.1, AC067945.3, RP11-428G5.7, EEF1A1P26, PTEN, CCDC30, RP11-58E21.1, TMPRSS11BNL, NYAP2, BPIFB1, ACER1, PRORY, HSH2D, MIER1, IL23R, GLTP,
TAS2R4, RPL5P17, RUNX1T1, GP2, RBMS3, PAN3, GRM7, RPL21P129, NDUFV2P1, STAT2, Z97634.3, RPL3P8, TCAM1P, FOS, PIGR, SLC22A11, CABP4, FABP2, WDR93, OR4A14P, POTEH, MAGEA10, VSIG1, AEBP2, AXL,
RP11-247I13.3, TMEM239, RP11-778D9.4, FAM47E, APOBEC3A, SLC14A2, TRPM6, TCERG1L, ZNF662, CNOT9, CRTAM, COL28A1, RPL3P9, CNP, CTD-2301A4.3, RPL7P33, TMIGD2, IQCF3, AC110926.4, FTL, CELA2A, ZNF843, FAM114A1, PPP2R5C, SH2D6,
TRAPPC2, CLEC3A, ACSM2A, PDXDC2P, LDHAL6CP, NPFFR2, RP11-169K16.8, SLFN12L, RP1L1, PADI4, MTPAP, TERB1, G6PC1, TXLNA, SLIRP-OT1, RP11-278L15.6, GAPDHP71, DCDC1, RPL7P50, GAPDHP2, RPL5P8, CTD-2542C24.2, CTD-2158P22.1, RP1-217P22.2, MYO1F,
PLIN5, HES2, RPL7P8, VAV1, EYS, METTL21EP, LAMB4, ADGRG2, TNFRSF9, LINC02898, C1orf167, LINC03042, PBOV1, RP11-229M1.2, NUDT19, RP11-339B9.1, ZC3H11B, FAM227A, ATP1B4, RP11-267J23.1, NIBAN3, HRH4, N4BP2L2, FMO5, PAEP

Transcription factor: LYL1 (LYL1 basic helix-loop-helix family member)
